# Ensheathing glial cell, Olfactory neuroepithelium

Organism: Homo sapiens
Source: CellMarker 2.0
Tissue: Olfactory neuroepithelium
Condition: normal

Marker genes (5):
- PMP2 (peripheral myelin protein 2): experiment (PMID 32066986)
- MPZ (myelin protein zero): experiment (PMID 32066986)
- S100B (S100 calcium binding protein B): experiment (PMID 32066986)
- ALX3 (ALX homeobox 3): experiment (PMID 32066986)
- PLP1 (proteolipid protein 1): experiment (PMID 32066986)

Papers: Single cell analysis of olfactory neurogenesis and differentiation in adult humans. Nature neuroscience 2020 (PMID 32066986)
